Compound: naled
Species: Homo sapiens
Database: DSigDB
Evidence: PubChem bioassay activity

Targets (7):
- AR (androgen receptor): Ratio Potency (uM) 14.4674 uM; Ratio Potency (uM) 24.5412 uM; AR Potency (uM) 57.711 uM; Potency 61.1306 uM
- CYP19A1 (cytochrome P450 family 19 subfamily A member 1): Potency 61.1306 uM; Potency 61.1927 uM
- ESR1 (estrogen receptor 1): Ratio Potency (uM) 59.4135 uM; Potency 61.7429 uM
- NFE2L2 (NFE2 like bZIP transcription factor 2): Potency 9.6885 uM; Ratio Potency (uM) 14.2208 uM; Potency 19.3508 uM; Potency 24.3365 uM
- NR1H4 (nuclear receptor subfamily 1 group H member 4): Ratio Potency (uM) 57.1812 uM
- PPARG (peroxisome proliferator activated receptor gamma): Potency 22.3872 uM; Ratio Potency (uM) 26.0368 uM; Ratio Potency (uM) 47.1227 uM; Potency 54.941 uM
- VDR (vitamin D receptor): Potency 44.6684 uM
